Organism: Homo sapiens
Source: miEAA, NPInter mature

microRNAs (90):
hsa-miR-643, hsa-miR-4277, hsa-miR-802, hsa-miR-4303, hsa-miR-3168, hsa-miR-200a-3p, hsa-miR-4263, hsa-miR-384, hsa-miR-1261, hsa-miR-155-3p, hsa-miR-4259, hsa-miR-143-3p, hsa-miR-496, hsa-miR-3134, hsa-miR-3065-3p, hsa-miR-922, hsa-miR-224-3p, hsa-miR-1270, hsa-miR-4291, hsa-miR-495-3p, hsa-miR-520d-3p, hsa-miR-548p, hsa-miR-3201, hsa-miR-320b, hsa-miR-3143,
hsa-miR-3074-3p, hsa-miR-320a-3p, hsa-miR-27a-3p, hsa-miR-590-3p, hsa-miR-30a-3p, hsa-miR-369-3p, hsa-miR-182-3p, hsa-miR-194-5p, hsa-miR-190a-5p, hsa-miR-488-3p, hsa-miR-30d-3p, hsa-miR-3120-3p, hsa-miR-138-1-3p, hsa-miR-18a-3p, hsa-miR-101-3p, hsa-miR-219a-1-3p, hsa-miR-1283, hsa-miR-1246, hsa-miR-606, hsa-miR-100-3p, hsa-miR-1255a, hsa-miR-377-3p, hsa-miR-7-2-3p, hsa-miR-548u, hsa-miR-138-2-3p,
hsa-miR-513a-3p, hsa-miR-1183, hsa-miR-4735-5p, hsa-miR-379-3p, hsa-miR-27b-3p, hsa-miR-548n, hsa-miR-198, hsa-miR-761, hsa-miR-3159, hsa-miR-320d, hsa-miR-545-3p, hsa-miR-548t-5p, hsa-miR-627-5p, hsa-miR-302c-3p, hsa-miR-548c-3p, hsa-miR-361-3p, hsa-miR-7-1-3p, hsa-miR-655-3p, hsa-miR-105-3p, hsa-miR-187-3p, hsa-miR-3180-3p, hsa-miR-524-3p, hsa-miR-30e-3p, hsa-miR-148b-3p, hsa-miR-320c,
hsa-miR-378a-3p, hsa-miR-490-3p, hsa-miR-214-3p, hsa-miR-576-3p, hsa-miR-5688, hsa-miR-580-3p, hsa-miR-543, hsa-miR-569, hsa-miR-298, hsa-miR-148a-3p, hsa-miR-1255b-5p, hsa-miR-190b-5p, hsa-miR-18b-5p, hsa-miR-200b-3p, hsa-miR-9-3p

microRNA set: PPA1
